halothane resistant
Caenorhabditis elegans, WormBase phenotype annotations

Animals fail to respond to the concentration of the anesthetic halothane that elicits a response in control animals. Alternatively, animals require increased concentration or longer exposure to this compound to elicit the response compared to control animals.

Identifier: WBPhenotype:0001618
Parent terms: is a anesthetic resistant; is a chemical resistant

Genes whose perturbation gives this phenotype (4):
- unc-64 (Syntaxin-1A homolog): (allele) WBPaper00004721
- goa-1 (Guanine nucleotide-binding protein G(o) subunit alpha): (allele) WBPaper00004721
- ocrl-1 (Rho-GAP domain-containing protein): (allele) WBPaper00004721
- eat-16 (RGS domain-containing protein;Regulator of G-protein signaling 7): (allele) WBPaper00004721
